Transcription factor: E2F5 (E2F transcription factor 5)
Species: Homo sapiens
Database: DoRothEA
Confidence scale: A (highest, curated) to E (lowest, predicted from motifs or co-expression)

Confidence C, positive mode of regulation (13):
CBX3, CHEK2, DPYSL2, FANCC, JADE1, JSRP1, MAP3K7, MCM3, MYC, PIM1, PTMA, SLC22A23, SLC25A37
